# intracellular iron ion homeostasis

Organism: Candida tropicalis MYA-3404
Source: Gene Ontology annotations
Aspect: biological process
Evidence codes: IEA electronic annotation

A homeostatic process involved in the maintenance of a steady state level of iron ions within a cell.

Genes annotated directly: acts upstream of or within, IEA (16):
- VPS34 (phosphatidylinositol 3-kinase)
- CTRG_04948 (CFEM domain-containing protein)
- RBT5 (Rbt5p)
- HAP5 (Hap5p)
- AFT2 (Aft2p)
- MRS4 (Fe(2+) transporter)
- SEF1 (Sef1p)
- CTRG_00099 (CFEM domain-containing protein)
- SFU1 (Sfu1p)
- CTRG_02354 (uncharacterized protein)
- HMX1 (Hmx1p)
- GRX3 (monothiol glutaredoxin)
- HOG1 (mitogen-activated protein kinase)
- HTA3 (histone H2AZ)
- SSR1 (Ssr1p)
- SUB2 (ATP-dependent RNA helicase)

Further genes annotated to more specific terms (8):
FRP2, FTR1, ZCF20, RIM101, CTRG_01953, FET33, SIT1, FRP1

Identifier: GO:0006879
Synonyms: cellular iron ion homeostasis
Parent terms: is a intracellular monoatomic cation homeostasis; is a inorganic ion homeostasis
Child terms with annotated genes: cellular response to iron ion starvation (4); iron import into cell (6)
